Organism: Rattus norvegicus
Source: Rat Genome Database disease ontology annotations
Evidence codes: IDA direct assay; IEP expression pattern; IMP mutant phenotype; ISO sequence orthology

Genes annotated directly (18):
- Il10 (interleukin 10): ISO from CTD PMID:20881642
- Il1b (interleukin 1 beta): IDA PMID:22984629; ISO from CTD PMID:20844880 | treatment, ISO PMID:30987265
- Il1rn (interleukin 1 receptor antagonist): ISO from CTD PMID:20844880
- Dpyd (dihydropyrimidine dehydrogenase): ISO from ClinVar PMID:18600544
- Csf3 (colony stimulating factor 3): ISO from CTD PMID:17047649
- Pcna (proliferating cell nuclear antigen): IEP PMID:21080177
- Muc2 (mucin 2, oligomeric mucus/gel-forming): IEP PMID:18998135
- Elane (elastase, neutrophil expressed): IMP PMID:9823937
- Nos2 (nitric oxide synthase 2): IEP PMID:21846355
- Tgfa (transforming growth factor alpha): ISO from CTD PMID:18803016
- Gstt1 (glutathione S-transferase theta 1): treatment, ISO PMID:20303013
- Naxd (NAD(P)HX dehydratase): ISO from ClinVar PMID:25741868
- Mki67 (marker of proliferation Ki-67): IEP PMID:21846355
- Ulk1 (unc-51 like autophagy activating kinase 1): treatment, IDA PMID:25732242
- Csf2 (colony stimulating factor 2): ISO from CTD PMID:8120554
- Tff3 (trefoil factor 3): ISO from CTD PMID:19636011
- Mthfr (methylenetetrahydrofolate reductase): ISO from CTD PMID:17488658
- Muc4 (mucin 4, cell surface associated): IEP PMID:18998135

Disease: mucositis
A gastrointestinal system disease that is characterized by painful inflammation and ulceration of the mucous membranes lining the digestive tract.
Identifier: DOID:0080178
Synonyms: mucositides
Parent terms: is a gastroenteritis; is a mouth disease
